# primitive heart tube

Organism: Danio rerio
Source: FishEnrichr library Anatomy GeneRIF Predicted zscore
Set type: genes predicted for the term from their co-expression with genes already linked to it

Genes (58):
- rock2a (rho-associated, coiled-coil containing protein kinase 2a)
- wnt5b (wingless-type MMTV integration site family, member 5b)
- ltbp3 (latent transforming growth factor beta binding protein 3)
- hspb7 (heat shock protein family B (small) member 7)
- fbn3 (fibrillin 3)
- dusp6 (dual specificity phosphatase 6)
- cdh2 (cadherin 2, type 1, N-cadherin (neuronal))
- lrp5 (low density lipoprotein receptor-related protein 5)
- kank2 (KN motif and ankyrin repeat domains 2)
- smtnl2 (smoothelin like 2)
- vgll4b (vestigial-like family member 4b)
- adgra2 (adhesion G protein-coupled receptor A2)
- lama5 (laminin subunit alpha 5)
- egfl7 (EGF like domain multiple 7)
- thpo (thrombopoietin)
- mef2ca (myocyte enhancer factor 2ca)
- gpib (glucose-6-phosphate isomerase b)
- tgfb2 (transforming growth factor, beta 2)
- heg1 (heart development protein with EGF like domains 1)
- kdm6ba (lysine demethylase 6Ba)
- nppb (natriuretic peptide B)
- notch1b (notch receptor 1b)
- itgb1a (integrin subunit beta 1a)
- dtnba (dystrobrevin, beta a)
- trpv4 (transient receptor potential cation channel, subfamily V, member 4)
- myh7 (myosin heavy chain 7)
- actc2 (actin, alpha, cardiac muscle 2)
- prdm5 (PR domain containing 5)
- fgf3 (fibroblast growth factor 3)
- itga5 (integrin subunit alpha 5)
- myh10 (myosin, heavy chain 10, non-muscle)
- lamb1a (laminin subunit beta 1a)
- mustn1b (musculoskeletal, embryonic nuclear protein 1b)
- rnf207b (ring finger protein 207b)
- cdon (cell adhesion associated, oncogene regulated)
- ephb4a (eph receptor B4a)
- angptl2b (angiopoietin like 2b)
- hmcn2 (hemicentin 2)
- gata4 (GATA binding protein 4)
- fzd2 (frizzled class receptor 2)
- tgfb3 (transforming growth factor, beta 3)
- ptch2 (patched 2)
- mmp15b (matrix metallopeptidase 15b)
- nppa (natriuretic peptide A)
- pdgfra (platelet-derived growth factor receptor, alpha polypeptide)
- kcnh6a (potassium voltage-gated channel subfamily H member 6a)
- zeb1b (zinc finger E-box binding homeobox 1b)
- ccdc80 (coiled-coil domain containing 80)
- foxc1a (forkhead box C1a)
- wwtr1 (WW domain containing transcription regulator 1)
- amotl2a (angiomotin like 2a)
- cdh5 (cadherin 5)
- nkx2-5 (NK2 homeobox 5)
- popdc2 (popeye domain cAMP effector 2)
- yap1 (Yes1 associated transcriptional regulator)
- myo1cb (myosin Ic, paralog b)
- cav1 (caveolin 1)
- frem1b (Fras1 related extracellular matrix 1b)
